central retinal vein occlusion
Homo sapiens, Alliance of Genome Resources disease annotations

An obstruction occurring within the central retinal vein, which is the sole venous drainage source of the retina.

Identifier: DOID:2450
Synonyms: central retinal vein thrombosis; CRVO; CRVT
Parent terms: is a retinal vein occlusion
Evidence codes: IDA direct assay; IEA electronic annotation

Associated genes (2):
- SERPINF1 (serpin family F member 1): marker via orthology, IEA based on Serpinf1 (Rno)
- PROC (protein C, inactivator of coagulation factors Va and VIIIa): implicated, IDA PMID:20688738
